GO term: L-proline import across plasma membrane
Species: Gallus gallus
Database: Gene Ontology annotations
Description: The directed movement of L-proline from outside of a cell, across the plasma membrane and into the cytosol.
Identifier: GO:1904271
Synonyms: L-proline import into cell
Parent terms: is a L-proline transmembrane transport; is a proline import across plasma membrane
Aspect: biological process
Evidence codes: IEA electronic annotation; ISS sequence or structural similarity

Genes annotated directly (2):
- SLC38A2 (solute carrier family 38 member 2): involved in, ISS
- SLC6A20 (solute carrier family 6 member 20): involved in, IEA
